Organism: Homo sapiens
Source: Human Phenotype Ontology gene annotations

Genes with this phenotype in their diseases (1):
- ALMS1 (ALMS1 centrosome and basal body associated protein): Alström syndrome (ORPHA:64, occasional)

Phenotype: Abnormal coronary artery physiology
Any anomaly of the function of a coronary artery.
Identifier: HP:0025496
Parent terms: is a Abnormal arterial physiology
